Organism: Mus musculus
Source: MSigDB 2026.2.Mm, GO cellular component

Members (23):
Adgb, Atp8a2, Cby3, Cibar1, Ddx6, Dnah7a, Dnah7b, Dnah7c, Dnhd1, Dync2li1, Eml4, Hmgb2, Hprt1, Kif23, Kif2a, Rab11fip5, Septin10, Septin12, Septin2, Septin4, Septin6, Septin7, Slc26a8

Set: GOCC_SPERM_ANNULUS
sperm annulus
Exact source: GO:0097227
